Gene set: Nuclear Events Mediated By NFE2L2 R-HSA-9759194
Species: Homo sapiens
Database: Enrichr library Reactome 2022
Set type: genes taking part in a curated pathway
Resource: https://reactome.org/download-data

Genes (78):
- PSMD4 (proteasome 26S subunit ubiquitin receptor, non-ATPase 4)
- SKP1 (S-phase kinase associated protein 1)
- GSTA1 (glutathione S-transferase alpha 1)
- PSMB7 (proteasome 20S subunit beta 7)
- PSMB10 (proteasome 20S subunit beta 10)
- UBL4A (ubiquitin like 4A)
- PSMA7 (proteasome 20S subunit alpha 7)
- PSMB2 (proteasome 20S subunit beta 2)
- HMOX1 (heme oxygenase 1)
- PRDX1 (peroxiredoxin 1)
- PSMA4 (proteasome 20S subunit alpha 4)
- PSMD13 (proteasome 26S subunit, non-ATPase 13)
- PSMA5 (proteasome 20S subunit alpha 5)
- IDH1 (isocitrate dehydrogenase (NADP(+)) 1)
- PSMB6 (proteasome 20S subunit beta 6)
- PSMD9 (proteasome 26S subunit, non-ATPase 9)
- GSTA3 (glutathione S-transferase alpha 3)
- UBB (ubiquitin B)
- PSMA6 (proteasome 20S subunit alpha 6)
- PSMB3 (proteasome 20S subunit beta 3)
- NFE2L2 (NFE2 like bZIP transcription factor 2)
- SEM1 (SEM1 26S proteasome subunit)
- PSMC4 (proteasome 26S subunit, ATPase 4)
- PSMB9 (proteasome 20S subunit beta 9)
- PSME1 (proteasome activator subunit 1)
- PSMF1 (proteasome inhibitor subunit 1)
- PSMD5 (proteasome 26S subunit, non-ATPase 5)
- GCLM (glutamate-cysteine ligase modifier subunit)
- PSMD3 (proteasome 26S subunit, non-ATPase 3)
- PSMB1 (proteasome 20S subunit beta 1)
- TXNRD1 (thioredoxin reductase 1)
- PSMB5 (proteasome 20S subunit beta 5)
- PSMD2 (proteasome 26S subunit ubiquitin receptor, non-ATPase 2)
- PSME3 (proteasome activator subunit 3)
- TALDO1 (transaldolase 1)
- CREBBP (CREB binding lysine acetyltransferase)
- PSMA3 (proteasome 20S subunit alpha 3)
- BRIP1 (BRCA1 interacting DNA helicase 1)
- MAFK (MAF bZIP transcription factor K)
- RBX1 (ring-box 1)
- PSMD14 (proteasome 26S subunit, non-ATPase 14)
- PSMC1 (proteasome 26S subunit, ATPase 1)
- PSMD12 (proteasome 26S subunit, non-ATPase 12)
- MYC (MYC proto-oncogene, bHLH transcription factor)
- EP300 (EP300 lysine acetyltransferase)
- TKT (transketolase)
- CDKN2A (cyclin dependent kinase inhibitor 2A)
- PSMC6 (proteasome 26S subunit, ATPase 6)
- ATF4 (activating transcription factor 4)
- PSMC2 (proteasome 26S subunit, ATPase 2)
- PSMC3 (proteasome 26S subunit, ATPase 3)
- PSMD11 (proteasome 26S subunit, non-ATPase 11)
- NOTCH1 (notch receptor 1)
- PSMD8 (proteasome 26S subunit, non-ATPase 8)
- CUL1 (cullin 1)
- RPS27A (ribosomal protein S27a)
- PSMB8 (proteasome 20S subunit beta 8)
- PSMA2 (proteasome 20S subunit alpha 2)
- PSME2 (proteasome activator subunit 2)
- PSMB4 (proteasome 20S subunit beta 4)
- PSMD6 (proteasome 26S subunit, non-ATPase 6)
- SQSTM1 (sequestosome 1)
- BTRC (beta-transducin repeat containing E3 ubiquitin protein ligase)
- MAFG (MAF bZIP transcription factor G)
- PSMD10 (proteasome 26S subunit, non-ATPase 10)
- SRXN1 (sulfiredoxin 1)
- GSR (glutathione-disulfide reductase)
- PSMA1 (proteasome 20S subunit alpha 1)
- UBC (ubiquitin C)
- PSMD7 (proteasome 26S subunit, non-ATPase 7)
- GSK3B (glycogen synthase kinase 3 beta)
- UBA52 (ubiquitin A-52 residue ribosomal protein fusion product 1)
- GCLC (glutamate-cysteine ligase catalytic subunit)
- SLC7A11 (solute carrier family 7 member 11)
- NQO1 (NAD(P)H quinone dehydrogenase 1)
- PCDHB16 (protocadherin beta 16)
- PSMC5 (proteasome 26S subunit, ATPase 5)
- PHGDH (phosphoglycerate dehydrogenase)
